FOXR1 (Homo sapiens): relations recorded in MSigDB transcription factor motif sets

FOXR1 has its expression controlled by HSF1; HSF2.